Liver_Sakai08_27genes
Homo sapiens, GeneSigDB

Supplemental Table 3. Biological processes for genes down-regulated in HCC-infiltrating mononuclear inflammatory cells.  * T represents tumor-infiltrating mononuclear inflammatory cells. † NT represents non–tumor-infiltrating mononuclear inflammatory cells. ‡ Cellular components predominantly expressed cellular components among 26 immune regulatory cells (T  Th cells; M  macrophage).

Tissue: Liver
Study organism: Human
Platform: Custom cDNA Array
Source paper: PMID 19074895, SuppTable31

Genes (26):
- NEBL (nebulette)
- TGM2 (transglutaminase 2)
- FLNB (filamin B)
- SPEN (spen family transcriptional repressor)
- ATN1 (atrophin 1)
- NPHP4 (nephrocystin 4)
- ITGA9 (integrin subunit alpha 9)
- NRG1 (neuregulin 1)
- NSF (N-ethylmaleimide sensitive factor, vesicle fusing ATPase)
- WASF3 (WASP family member 3)
- HDAC7 (histone deacetylase 7)
- MAPK8 (mitogen-activated protein kinase 8)
- LIMS1 (LIM zinc finger domain containing 1)
- SH3GL2 (SH3 domain containing GRB2 like 2, endophilin A1)
- PIP5K1C (phosphatidylinositol-4-phosphate 5-kinase type 1 gamma)
- MAML1 (mastermind like transcriptional coactivator 1)
- HDAC5 (histone deacetylase 5)
- SEMA4C (semaphorin 4C)
- KIF17 (kinesin family member 17)
- BTRC (beta-transducin repeat containing E3 ubiquitin protein ligase)
- CDC42BPA (CDC42 binding protein kinase alpha)
- CACNB4 (calcium voltage-gated channel auxiliary subunit beta 4)
- PFN1 (profilin 1)
- CA9 (carbonic anhydrase 9)
- EFCAB13 (EF-hand calcium binding domain 13)
- TEAD1 (TEA domain transcription factor 1)
